Organism: Homo sapiens
Source: Enrichr library GWAS Catalog 2025
Set type: genes mapped to variants associated with a trait
Resource: https://www.ebi.ac.uk/gwas

Genes (42):
- CCDC68 (coiled-coil domain containing 68)
- MAP4K4 (mitogen-activated protein kinase kinase kinase kinase 4)
- CSMD1 (CUB and Sushi multiple domains 1)
- PPP2R2B (protein phosphatase 2 regulatory subunit Bbeta)
- CACNB2 (calcium voltage-gated channel auxiliary subunit beta 2)
- SEMA3A (semaphorin 3A)
- GRIK1 (glutamate ionotropic receptor kainate type subunit 1)
- ANKS1B (ankyrin repeat and sterile alpha motif domain containing 1B)
- GRIN2A (glutamate ionotropic receptor NMDA type subunit 2A)
- IL1R2 (interleukin 1 receptor type 2)
- BANK1 (B cell scaffold protein with ankyrin repeats 1)
- NALF1 (NALCN channel auxiliary factor 1)
- KIF5C (kinesin family member 5C)
- TENM4 (teneurin transmembrane protein 4)
- AS3MT (arsenite methyltransferase)
- DCP1B (decapping mRNA 1B)
- CACNA1C (calcium voltage-gated channel subunit alpha1 C)
- SYNE1 (spectrin repeat containing nuclear envelope protein 1)
- SLC17A6 (solute carrier family 17 member 6)
- ENO1 (enolase 1)
- ZNF804A (zinc finger protein 804A)
- HDAC4 (histone deacetylase 4)
- RERE (arginine-glutamic acid dipeptide repeats)
- SMARCA2 (SWI/SNF related BAF chromatin remodeling complex subunit ATPase 2)
- IFI44 (interferon induced protein 44)
- LYPD6B (LY6/PLAUR domain containing 6B)
- ADGRL4 (adhesion G protein-coupled receptor L4)
- MMP16 (matrix metallopeptidase 16)
- NTRK3 (neurotrophic receptor tyrosine kinase 3)
- SLC35F2 (solute carrier family 35 member F2)
- SLC45A1 (solute carrier family 45 member 1)
- DPYD (dihydropyrimidine dehydrogenase)
- ZFPM2 (zinc finger protein, FOG family member 2)
- ANO5 (anoctamin 5)
- NT5C2 (5'-nucleotidase, cytosolic II)
- ANK3 (ankyrin 3)
- CNNM2 (cyclin and CBS domain divalent metal cation transport mediator 2)
- TCF4 (transcription factor 4)
- ZMIZ1 (zinc finger MIZ-type containing 1)
- STT3A (STT3 oligosaccharyltransferase complex catalytic subunit A)
- ITIH3 (inter-alpha-trypsin inhibitor heavy chain 3)
- IFI44L (interferon induced protein 44 like)

Set: ASD, ADHD, BD, MDD, AND SCHIZOPHRENIA (COMBINED)
